Organism: Bos taurus
Source: Gene Ontology annotations
Aspect: biological process
Evidence codes: IBA biological aspect of ancestor; IEA electronic annotation; ISS sequence or structural similarity

Genes annotated directly (7):
- ESCO1: involved in, IBA
- HASPIN (histone H3 associated protein kinase): involved in, IEA; ISS
- HDAC8 (histone deacetylase 8): involved in, IEA; ISS
- NAA50 (N-alpha-acetyltransferase 50, NatE catalytic subunit): involved in, IBA
- PDS5A (PDS5 cohesin associated factor A): involved in, IEA; IBA
- PDS5B (PDS5 cohesin associated factor B): involved in, IEA; IBA
- SMC3 (structural maintenance of chromosomes 3): involved in, IBA

Genes annotated directly: involved in, IEA (5):
- CHTF8 (chromosome transmission fidelity factor 8)
- DSCC1
- MAU2
- NIPBL (NIPBL cohesin loading factor)
- POGZ (pogo transposable element derived with ZNF domain)

Further genes annotated to more specific terms (3):
SGO1, RB1, SGO2

GO term: mitotic sister chromatid cohesion
The cell cycle process in which the sister chromatids of a replicated chromosome are joined along the entire length of the chromosome, from their formation in S phase through metaphase during a mitotic cell cycle. This cohesion cycle is critical for high fidelity chromosome transmission.
Identifier: GO:0007064
Parent terms: is a sister chromatid cohesion
Child terms with annotated genes: establishment of mitotic sister chromatid cohesion (2); maintenance of mitotic sister chromatid cohesion (4); mitotic sister chromatid cohesion, centromeric (3)
